Organism: Aspergillus nidulans FGSC A4
Source: Gene Ontology annotations
Aspect: molecular function
Evidence codes: IBA biological aspect of ancestor

Genes annotated directly (1):
- ANIA_10728 (ATG3/ATG10 family protein): enables, IBA

GO term: Atg12 conjugating enzyme activity
Isoenergetic transfer of Atg12 from one protein to another via the reaction X-Atg12 + Y = Y-Atg12 + X, where both the X-Atg12 and Y-Atg12 linkages are thioester bonds between the C-terminal amino acid of Atg12 and a sulfhydryl side group of a cysteine residue.
Identifier: GO:0061651
Parent terms: is a Atg12 transferase activity; is a ubiquitin-like protein conjugating enzyme activity
